HEK 293T
Homo sapiens, Harmonizome dataset BioGPS Cell Line Gene Expression Profiles

Set type: cell line
Association: gene-cell line associations by differential expression of gene across cell lines
Measurement: gene expression by microarray

High expression (1020):
IFT56, RADX, POU4F1, CA5B, PLAC1, ACSBG2, RSF1, ZNF33B, XIST, ZNF783, TSNAXIP1, ATP6V0A2, CSPG5, BTN2A3P, PPIP5K1, ACADL, SETD6, ZNF764, ZNF34, RAC3, RASSF1, URB2, DTNA, ZNF180, DOCK3,
DET1, KCNJ4, DYNC2I1, DOP1A, NVL, ELAVL2, SULT4A1, THUMPD2, MLLT3, AUNIP, CALCB, ZIC3, CENPC, MYOC, CMKLR1, LINS1, GK2, ZNF529, ZNF74, ZNF767P, ZNF3, CDC25A, PTBP2, PRPF39, EOLA1,
HMGN5, RBL1, DYNC2LI1, HAUS6, RBM5, CENPQ, TARDBP, PLK4, HSF2, MRPS14, ALG13, NEK4, STEEP1, FEM1B, AMBRA1, YTHDC1, TOPORS, RWDD1, ZMYM1, PUM1, CDC7, PAXBP1, NSL1, PURA, HIRIP3,
PDZRN4, XPA, DARS1, STAG2, CEP83, ZNF212, AKAP7, SRSF5, ZNF768, THOC2, CLK2, ASNSD1, U2SURP, RPRD1A, RIF1, SLC25A14, PAXIP1, RNF138, GCFC2, NEK1, ZNF282, RBM28, NUS1P3, DZIP3, PNISR,
MKRN2, ZC3H14, TOMM20, RBM26, EOLA2, ABCD4, VBP1, KLHL1, DPH5, TMEM183A, YTHDC2, EIF1B, SERBP1, FUBP1, ARID4A, CASP8AP2, TSC22D3, MED23, IFT74, PPIG, UPF3B, CAMLG, TCEAL1, RPL10, PEF1,
RPS2, CHEK1, OBI1, C1orf35, CEP57, CLK4, TRMT13, SRSF11, PPP1R8, LZTFL1, EXOSC9, DCLRE1A, EMD, CCDC59, DXO, RABGGTB, ZFAND1, HOOK1, RRP15, LUC7L2, LRRC40, ATP5MC2, RSRC2, CRYZL1, RBM15,
KATNA1, STX12, ZNF24, ANKRD40, COPS3, BCOR, HSP90B1, HPRT1, RNF40, ODR4, PIBF1, AGK, MTR, TBCE, SRSF7, NCBP3, ZSCAN12, CREBZF, TGDS, PHKA1, USP16, NSA2, EFHC1, MYL3, RAD9A,
CEP290, PTPN13, KDM3A, CCNG1, MYL5, ZNF79, ATG2B, GABBR1, ELP6, ADGRL3, WDR19, CFAP69, NEIL1, TTC12, DIS3, ACVR2B, LRIG2, EN2, RAD52, DYNC2H1, PCDH9, PAIP2B, DACH1, NRN1, ATAD2B,
ORC1, RBM41, GPATCH1, MED9, TMEM254, ESS2, DDX21, FAM169A, WDR48, CDT1, PIGA, NFU1, PALB2, MANF, MAN2C1, CCNL1, NKAPD1, ABCB7, BRCA2, BEX4, ITGB3BP, NOP14, CCDC28A, MORC3, LINC00474,
IFT27, LUC7L3, TMEM39A, BCLAF1, COIL, CCNT2, GGPS1, HEATR3, COQ7, RFWD3, ZZZ3, ZW10, SMC3, RSBN1, RAD51AP1, TARBP1, ABITRAM, EDRF1, PSMC3IP, FANCE, MCM9, SEC63, NUP43, SCML1, DGCR8,
TMA16, AGTPBP1, ADAM29, ENOX2, PRP4K, TIPIN, GTF2H2B, ARHGAP19, FBXO34, ZNF292, DMTF1, ZNF638, GLMN, ING3, USP1, PLAGL1, WDHD1, ATF4, DIDO1, ZNF451, SPECC1L, S100PBP, PDIA4, PRPF38B, DDX50,
SIRT1, RPA2, RFC5, CHKB, ERC2, SCML2, USP15, JUN, HAUS3, YTHDF2, ZC3H15, HDAC2, ZNF322P1, WDR73, ZBTB6, RUFY1, LOC202181, TSPYL1, CLASP2, GMNN, CHUK, ST13, AZI2, PSMD10, ELSPBP1,
DRG1, BRD8, ANKRD49, PNN, MID2, RIOX2, PARP2, SLC30A9, AIRIM, CHTOP, DNAJC8, NHLRC2, ZNF623, DCAF17, SCAPER, SLC4A1, HSD17B6, ZKSCAN4, ZNF654, AGPAT4, HOXD13, MRNIP, ASTE1, HRK, ZNF154,
ZNF343, MCOLN3, FBXW7, CCZ1B, OR7E156P, RUNDC3B, ARID3B, MAGOH2P, PNMA8A, SIX2, ZNF177, SUPT3H, SCAMP5, ANKRD36B, ZNF268, KHDRBS1, RPL3, RPAP3, USP33, CTH, HEY1, E4F1, MRS2, PARP6, RPL11,
CDC23, CMC4, TBP, TRAPPC8, SPAG7, CRBN, ALG6, HNRNPA1, RAD54L, TIMM9, AVIL, IQCB1, PEX7, NUP133, INTS7, FOXC1, HNRNPH3, GTF3C3, TRDMT1, CCDC181, ACBD3, PRPSAP2, NEFM, NUP205, RAB11FIP2,
FNBP4, NACA, RPSA, NCKIPSD, CCNJ, PABPN1, HEATR1, RPL36, WDR43, RPS15A, ASIC1, COX11, CA5BP1, CEP164, TRMT11, MIS12, ZNF518A, ACTR6, FAM193B, METTL2B, UNG, FPGT, TBC1D10B, B9D1, TIAM2,
ATF3, RBMX2, THAP7, LOC81691, ARIH2, ANKRD13C-DT, NEMP1, EIF3D, RPL36A, EFL1, UIMC1, ELF2, IMPDH2, TAF1A, TAF5, USP24, EIF3A, IGKV1D-8, PEX1, ILKAP, RBMX, ARMC8, MPHOSPH9, KLHL9, SCN10A,
TIMELESS, PDE6H, GLOD4, SREK1, ENTPD3, CCNL2, ZNF204P, ZNF271P, ATP7B, GPC3, TAF4B, SH2D1A, CDK20, CALCRL, JMJD4, HOXD10, SAYSD1, WARS2, TEDC2, COL2A1, HBD, PHKG2, POLR3F, HYMAI, SPACA1,
ZPR1, NEIL3, MBIP, NRDE2, DCP2, DHRS7B, CBS, HOXC4, EZH1, MRPS31, NUCKS1, ACR, CROCCP2, DDX11, ZNF184, ARID4B, TOP3A, ZNF281, SNX5, C2CD5, SLC16A10, NAA16, UCHL3, HNRNPDL, SP2,
HNRNPH1, MNX1, SDF2L1, RPL14, MAD2L1, MINDY3, UTP14A, CHD1L, IMPACT, TCTN1, NOL8, GALT, ZNF215, METTL17, MATR3, PMF1, IFT57, WRN, BUB3, SDR39U1, DIABLO, RFPL3S, FBXO5, NUP54, NUDT11,
SETX, CENPU, TRAPPC2, KIAA0753, URI1, TM2D1, ZNF211, PPM1D, BSDC1, RPL4, TPR, FANCL, NUP62CL, OGT, RLF, ALMS1, GTPBP8, TTF2, THUMPD1, OLA1, TSEN2, MTIF2, TRAPPC13, PRELID3A, RDH14,
PIGP, MLLT10, EI24, MED4, AASDHPPT, ATF1, HIC2, EIF1AX, RACK1, SCYL3, SRSF4, TAC1, PRR14, PJA1, MARK1, INSM1, ZNF273, KRT6A, ISL1, DSC2, KLHL22, HOXD11, SH3GL3, CAND2, GID4,
SMIM8, IRS4, ZNF711, OVGP1, HAND1, EGLN1, H3C2, LDHC, ZSCAN16, TMEM38B, RIOK2, HTATSF1, SLC25A36, CFDP1, STX18, DUSP8, RPL24, DGCR5, CCDC93, TOPBP1, MRE11, UFSP2, NKTR, RAB33B, SECISBP2,
PDCD6IP, HDDC2, TRIM23, TMEM94, PPP4R2, KPNA5, TOP2B, RAD50, ZNF302, CCNB1IP1, DEFA4, MADCAM1, IFT38, NGDN, NAA40, GABRA1, ZRSR2, RC3H2, BCAS2, NCAPH2, SLK, SLC25A38, GPR63, SEC24B, SFMBT1,
C17orf75, XKR8, TRIM52, SETD4, RBM39, XRCC2, PARG, HNRNPH2, ABT1, AKAP17A, GNL3, SMC2, RFC1, RFC3, RTRAF, TAF1D, WASF1, NOC3L, SLC25A5, SON, EMC9, ERI2, SRP72, HOXA5, SUPV3L1,
MTF2, NANOG, C1orf21, SNRNP70, NR2C1, ZNF146, HMGB3, SNX2, CIRBP, TJAP1, GINS2, PLAG1, NASP, CRELD1, TTC13, NCAPG2, CYP27B1, ZNF277, RHPN1-AS1, SCAF8, TMEM223, OSBPL11, ZNF37BP, CITED1, FZD10,
DSC3, MCM3AP-AS1, FGF9, PGBD5, RNF2, EPM2A, GPRASP3, RNASEH2B, HCFC2, TAF1B, DLX2, PRR3, ATP6V1B1, RBM4, ZNF589, NKX2-5, WDR47, PCMT1, METTL3, DDHD2, CWC25, DHFR, ZNF200, RPL5, CPLANE1,
ATRX, GOLGA8H, UFC1, GOLGA4, CAPN7, NHP2, NDST4, ESF1, KHDC4, RLIG1, ITGAM, RALGAPA1, SUSD5, SLC35B1, WDR70, POLR1D, TSPAN6, DESI2, PRIM1, KIN, PCNT, TLK2, GET1, SSR4, MTA1,
VPS13A, FMR1, RAB3GAP1, NACA4P, RPL31, ILF2, BRAP, LIN37, POT1, HMGN1, RBBP6, NUP153, MATCAP2, TSNAX, ACIN1, HACL2, PDHB, SC5D, FAABTP, SIVA1, DMAC2L, PAPOLG, LEMD3, BRPF1, PRC1,
ZNF629, IFRD1, RBBP4, DTL, KIF1A, NELFA, GINS3, ALKBH1, LOC284244, NUDT15, COPS7B, N4BP2L2, TMEM80, HEMK1, MSH6, ZNF337, SP3, ETAA1, SAXO6, SRSF10, MAF, NAT9, BMI1, GMPPB, KIZ,
GCC2, CKB, IFFO1, ZNF267, RPS12, AASS, OSGEP, CENPT, HMGXB4, IKZF5, ORC2, TDG, KDM4C, ZBTB10, EXOSC8, LZTS3, TMPRSS5, GNB1L, ZIM2, CBX8, CHST4, MMP9, RGSL1, MYCBP2, EXOSC10,
HNRNPD, NFRKB, THOC6, H4C7, HYOU1, RTCA, AGL, FAM53C, MOSPD1, PRKRIP1, CFAP20, SYNGR1, CA6, RAB4A, CNIH4, SALL2, CCT8, DCP1A, NKRF, PAN2, ELOVL4, ANKRD46, NISCH, RPL29, RPF1,
PHIP, PLIN1, NSD3, ACADM, ACTR1B, CLEC16A, YARS1, MRPS33, SF3A2, TUBB2B, SARS1, DZIP1, VAMP2, TCERG1, LIG1, LCMT2, RPS6, INTS14, MFSD11, SMNDC1, STT3A, CYLC1, ZBTB11, PPP1CC, ACAT1,
MYH10, BBOF1, PRDM16, OFD1, CCP110, FDX1, KRT35, RBM25, RPL28, ZNF862, RPP14, MPI, NBPF10, PCNP, LARP4, SMIM7, EIF3E, EXO1, KRR1, ELP1, UBP1, CNOT4, RPL27A, CYP2E1, PLS3,
FAM13B, CHD7, KCNC1, ALG5, STXBP3, NUFIP1, GUCY2F, MROH7, ZNF324, NBEA, FAM8A1, MSX1, MAPK3, EIF1, POLA2, FAM216A, FAM50A, ESD, YIPF4, PRKAA2, KYAT3, CCDC47, USP21, P4HA1, GSTA4,
MDN1, E2F3, LBR, ID4, PI4KA, RPL37A, DNAJC7, LOC100272216, ZNF423, GRB14, CELSR3, PARM1, SMA4, KDM6A, PARP1, MRFAP1L1, FAM184A, GOLGA8B, RBM23, TASOR2, PVALB, FBXL12, NPHP4, PTPN4, MZF1,
NDUFB8, HIGD2A, FANCG, WHR1, PRDM13, NT5C, CSNK1E, CMAS, RAD17, C2CD2L, EIF4G3, SSX2IP, CDC5L, MORF4L2, NOAZFP, CHERP, CAAP1, CST8, PTPRU, ACTR3B, THOP1, MTMR1, PARP16, LETMD1, RNF113A,
NOL11, IARS1, SUMO4, PLEKHA1, GOLGA6A, SPART, FBXL4, TBC1D31, MACROH2A2, LBX1, WDR11, PDCD2, LOC145678, POLE2, PHF2, CEP43, EWSR1, MYNN, TM2D3, ZDHHC6, FGFR3, EVL, ADAM5, KAT2A, MKRN1,
CDK8, LARP7, RMND5A, CALR, C9orf40, SUGP1, VPS54, RPS17, MAGT1, ZFTA, TTC28, SRSF3, BMP8A, CEBPG, KCNE1, TRIT1, POU2F1, PSPC1, FIRRM, MCM4, MBD3, ZBTB24, TRMU, RCBTB1, KPLCE,
TBCC, ATP6V0A1, ARFGAP3, MCM10, USP47, HBS1L, ZNF266, CETN3, TRPC1, SELENOF, CDKAL1, PHGDH, RPP40, PKN2, SEC61A2, PES1, POLR3E, RBM6, MTARC2, ZWINT, GNL2, CKAP2, EEF2, PEX11A, BCL7A,
SH3BGR, NAP1L3, STAG3L4, TEX13B, SH2D2A, ZBTB3, INSR, BLM, PIDD1, AP3M2, BCAS3, YEATS4, SLC19A2, ZNF208, C2orf68, PRMT5, RPL15, RPS8, SIK3, CLN6

Low expression (371):
KCNQ3, MOGS, SNAPC2, PCDH1, ARPC1B, B4GALT1, GNA12, FAM111A, EPS8L1, PSME2, PNPLA2, CFL1, CAPN1, ACTB, MYL12B, CAP1, SLC39A1, ZFP36, TAPBP, LASP1, PSME1, STAT1, MLH1, UNKL, SH3BGRL3,
KANK2, B3GNT3, NPEPL1, CLIC1, LPCAT3, BCL2L1, JADE2, PNMA3, RIPOR1, TMBIM1, MAPKAP1, SPSB1, DTX2, TLE5, ITGB4, PHLDB1, NECTIN2, SLC35D2, PLEKHB2, EPM2AIP1, AKIP1, SQSTM1, CLTC, HERC4, RIPK1,
POTEKP, MAP3K12, LMNA, PTPA, ABHD5, TINAGL1, HPCAL1, PARP4, TSKU, SDF2, GLTP, PLP2, ADGRE5, WDR1, STAT3, ZNF706, CSRP1, UBC, PSMD2, KLHL36, RNF4, CLSTN1, FNDC8, KRT8P12, SFXN3,
TGIF1, HIP1R, LRP10, SRPRA, HAMP, SHC1, DSTNP2, TMEM248, LCN2, CNN2, TTI2, PSMD5, POFUT1, EDEM2, TP53I3, TMSB10, GTF2E2, TULP3, GBP2, MAP3K11, EEIG1, AP3B1, RIOX1, OXCT2, PLEC,
PLAAT4, TICAM1, CTSA, ATOSB, NFS1, AMDHD2, UGP2, SDC1, PIK3CB, CUL7, TWF2, MTHFSD, PAK2, PLIN3, B4GALT5, PPIA, GAS2L1, TSPAN1, TTPAL, SP100, TXNRD1, HIPK3, MYL12A, EFCAB14, B4GALT7,
PNPLA6, TAP1, ATG101, NMI, GNAI2, MOB1A, RNH1, BCAR3, MBOAT7, G6PD, C9orf78, NUDT1, TKFC, DRAP1, B2M, PPARD, RBCK1, MGAT4B, PSMD3, NFKBIE, UBE2Z, TPM4, SIPA1, TK2, NQO1,
MAN2B2, KLK1, MYH9, PARP12, RAPGEF1, NFE2L1, GIT1, RBMS2, RHOC, NDST1, PKM, ZFPL1, CSNK1G1, BICD1, NFKB2, SNX19, AHNAK, CEMP1, RRAS, CHMP7, RALBP1, SEPTIN9, DLGAP4, GJC2, AZIN1,
PFN1, PIGB, KCNF1, TMEM9B, TMEM51, UNC119, DLG1, TCF15, CD44, S100A11, IL10RB, UGGT1, DPP3, TGFB1, RER1, TMOD3, CARMIL1, TNFAIP1, DYNLL1, ATP6V0E1, GLG1, MAST2, CTSB, HCN2, MYD88,
PTPN12, MMP14, DYNLRB1, SLC28A1, PIAS3, TNS3, CFLAR, AP1S1, POLD4, VDR, ACTN1, TUBA1C, KIFC3, NRDC, ZKSCAN3, ZDHHC7, RNF19A, TNFRSF1A, UBE4B, SPATS2, SHFL, PSMB8, DAP, WSB2, EHD1,
TRIM8, NHERF1, TSC22D4, NDUFV2, HECTD3, S100A6, LGALS8, SNX11, ELOVL1, EVA1B, VCP, TOR4A, MT2A, PLOD1, IL32, GNL1, YKT6, IQGAP1, AGPAT2, PARP3, C1GALT1, ECH1, CEBPD, RGS3, M6PR,
PPP2R3A, NR1H2, ACOT7, RHOG, VASP, TGFBR2, TMEM127, KIF3C, MT1HL1, RTN4, GPR162, MOSPD3, FLNA, BPNT2, NOL3, DNAJB1, PFDN1, ARPC5, TUBA4A, CIB1, ZFYVE21, ANXA4, IRF7, HOMER3, SPRED2,
ARPC2, KCNQ4, MBD2, VOPP1, RAB14, RXRA, GNB2, ADAM10, HLA-G, CD63, PRDX1, PSPH, NFIX, LRRC59, JUNB, HSPB1, PLEKHO2, IRF2, SP110, IDH1, SLC31A1, MVP, GFPT1, FOXJ2, TXNIP,
CTNNA1, LY6E, SPTBN1, ACOT9, SSH1, ELK3, TOP6BL, LAMP1, LGALS1, PSAP, SLC16A3, SLC9A1, SREBF1, HLA-A, DEXI, HUNK, HPCAL4, UBE2K, FHL3, PHF11, MUC8, NDRG3, LGALS3, HP1BP3, CCND3,
GCLM, C2CD2, SLC48A1, LGALS3BP, TRIM25, IFITM3, PROCR, C6orf15, PCYOX1, CD151, FOSL2, QSOX1, IKBKE, LRP8, SBNO2, SLC25A44, EPAS1, PFKP, ID1, NAGA, GRN, ST3GAL4, ITPR3, DECR1, GNB5,
CNP, SLC39A2, DNAJC15, PPP2R1A, MED25, POLR2L, FNDC3B, TGOLN2, SPOUT1, ZKSCAN1, MRPL17, FAM114A1, GIPC1, EHD2, PEG10, CPPED1, BMPR2, PTGES2, TOR1AIP1, RNF111, ADIPOR2
